increased circulating angiotensinogen level
Mus musculus, Mouse Genome Informatics, Mammalian Phenotype annotations of single-gene genotypes

greater than normal concentration of the serum globulin formed by the liver that is cleaved by renin to form angiotensin I

Identifier: MP:0006375
Parent terms: is a abnormal circulating angiotensinogen level; is a increased circulating protein level

Genes whose perturbation gives this phenotype (4):
- Agt (angiotensinogen): Agt<tm2Unc>/Agt<+> PMID:7708716; Agt<tm2Unc>/Agt<tm2Unc> PMID:7708716
- Nr3c1 (nuclear receptor subfamily 3, group C, member 1): Nr3c1<Gt(ESKN92)Hgs>/Nr3c1<+> PMID:18697839
- Tgfb1 (transforming growth factor, beta 1): Tgfb1<tm1.1Mki>/Tgfb1<tm1.1Mki> PMID:23503843
- Vdr (vitamin D (1,25-dihydroxyvitamin D3) receptor): Vdr<tm1Mbd>/Vdr<tm1Mbd> PMID:12122115
